microRNA set: Helplessness learned
Species: Homo sapiens
Database: miEAA, MNDR precursor

microRNAs (414):
hsa-let-7b, hsa-let-7c, hsa-let-7d, hsa-let-7e, hsa-let-7g, hsa-let-7i, hsa-mir-100, hsa-mir-106a, hsa-mir-106b, hsa-mir-107, hsa-mir-10a, hsa-mir-10b, hsa-mir-1179, hsa-mir-1180, hsa-mir-1181, hsa-mir-1183, hsa-mir-1202, hsa-mir-1207, hsa-mir-122, hsa-mir-1224, hsa-mir-1227, hsa-mir-1228, hsa-mir-1229, hsa-mir-1231, hsa-mir-1234,
hsa-mir-1236, hsa-mir-1245a, hsa-mir-1245b, hsa-mir-1246, hsa-mir-1247, hsa-mir-1249, hsa-mir-1256, hsa-mir-1258, hsa-mir-125a, hsa-mir-126, hsa-mir-1260a, hsa-mir-1266, hsa-mir-127, hsa-mir-1271, hsa-mir-1273c, hsa-mir-1275, hsa-mir-1286, hsa-mir-1287, hsa-mir-1290, hsa-mir-1293, hsa-mir-1296, hsa-mir-1297, hsa-mir-1299, hsa-mir-1301, hsa-mir-1303,
hsa-mir-1305, hsa-mir-130a, hsa-mir-130b, hsa-mir-132, hsa-mir-1322, hsa-mir-1323, hsa-mir-134, hsa-mir-135b, hsa-mir-136, hsa-mir-137, hsa-mir-139, hsa-mir-140, hsa-mir-141, hsa-mir-142, hsa-mir-143, hsa-mir-144, hsa-mir-145, hsa-mir-1469, hsa-mir-146a, hsa-mir-146b, hsa-mir-1471, hsa-mir-147a, hsa-mir-147b, hsa-mir-148a, hsa-mir-148b,
hsa-mir-149, hsa-mir-150, hsa-mir-151a, hsa-mir-151b, hsa-mir-152, hsa-mir-154, hsa-mir-155, hsa-mir-15a, hsa-mir-15b, hsa-mir-17, hsa-mir-181c, hsa-mir-181d, hsa-mir-182, hsa-mir-1827, hsa-mir-183, hsa-mir-184, hsa-mir-185, hsa-mir-186, hsa-mir-187, hsa-mir-188, hsa-mir-18a, hsa-mir-18b, hsa-mir-1909, hsa-mir-190a, hsa-mir-190b,
hsa-mir-191, hsa-mir-1915, hsa-mir-192, hsa-mir-193a, hsa-mir-193b, hsa-mir-194-1, hsa-mir-195, hsa-mir-196b, hsa-mir-197, hsa-mir-198, hsa-mir-199b, hsa-mir-19a, hsa-mir-200a, hsa-mir-200b, hsa-mir-200c, hsa-mir-202, hsa-mir-204, hsa-mir-205, hsa-mir-206, hsa-mir-208a, hsa-mir-208b, hsa-mir-20a, hsa-mir-20b, hsa-mir-21, hsa-mir-210,
hsa-mir-211, hsa-mir-2110, hsa-mir-212, hsa-mir-214, hsa-mir-215, hsa-mir-216a, hsa-mir-216b, hsa-mir-217, hsa-mir-22, hsa-mir-221, hsa-mir-222, hsa-mir-223, hsa-mir-224, hsa-mir-2355, hsa-mir-23a, hsa-mir-23b, hsa-mir-25, hsa-mir-26b, hsa-mir-27a, hsa-mir-27b, hsa-mir-28, hsa-mir-2861, hsa-mir-296, hsa-mir-297, hsa-mir-298,
hsa-mir-299, hsa-mir-29a, hsa-mir-29c, hsa-mir-300, hsa-mir-301a, hsa-mir-301b, hsa-mir-302a, hsa-mir-302b, hsa-mir-302c, hsa-mir-302d, hsa-mir-302e, hsa-mir-302f, hsa-mir-30a, hsa-mir-30b, hsa-mir-30d, hsa-mir-30e, hsa-mir-31, hsa-mir-3148, hsa-mir-3151, hsa-mir-3163, hsa-mir-3186, hsa-mir-3196, hsa-mir-32, hsa-mir-320a, hsa-mir-320e,
hsa-mir-323a, hsa-mir-323b, hsa-mir-324, hsa-mir-325, hsa-mir-326, hsa-mir-328, hsa-mir-330, hsa-mir-331, hsa-mir-335, hsa-mir-337, hsa-mir-338, hsa-mir-339, hsa-mir-33a, hsa-mir-33b, hsa-mir-340, hsa-mir-342, hsa-mir-345, hsa-mir-346, hsa-mir-34a, hsa-mir-34b, hsa-mir-34c, hsa-mir-361, hsa-mir-362, hsa-mir-363, hsa-mir-365a,
hsa-mir-365b, hsa-mir-367, hsa-mir-369, hsa-mir-370, hsa-mir-371a, hsa-mir-372, hsa-mir-373, hsa-mir-374a, hsa-mir-374b, hsa-mir-376b, hsa-mir-376c, hsa-mir-377, hsa-mir-378a, hsa-mir-378b, hsa-mir-378c, hsa-mir-378e, hsa-mir-378f, hsa-mir-378g, hsa-mir-378h, hsa-mir-378i, hsa-mir-379, hsa-mir-381, hsa-mir-382, hsa-mir-383, hsa-mir-384,
hsa-mir-3940, hsa-mir-409, hsa-mir-410, hsa-mir-411, hsa-mir-421, hsa-mir-422a, hsa-mir-423, hsa-mir-424, hsa-mir-425, hsa-mir-4257, hsa-mir-429, hsa-mir-4306, hsa-mir-431, hsa-mir-432, hsa-mir-433, hsa-mir-448, hsa-mir-449a, hsa-mir-449b, hsa-mir-449c, hsa-mir-450b, hsa-mir-451a, hsa-mir-451b, hsa-mir-452, hsa-mir-454, hsa-mir-455,
hsa-mir-483, hsa-mir-484, hsa-mir-485, hsa-mir-487a, hsa-mir-487b, hsa-mir-488, hsa-mir-489, hsa-mir-490, hsa-mir-491, hsa-mir-492, hsa-mir-493, hsa-mir-494, hsa-mir-495, hsa-mir-497, hsa-mir-498, hsa-mir-499a, hsa-mir-499b, hsa-mir-500a, hsa-mir-500b, hsa-mir-501, hsa-mir-502, hsa-mir-503, hsa-mir-504, hsa-mir-505, hsa-mir-506,
hsa-mir-507, hsa-mir-508, hsa-mir-510, hsa-mir-511, hsa-mir-513b, hsa-mir-513c, hsa-mir-517a, hsa-mir-517c, hsa-mir-518b, hsa-mir-518c, hsa-mir-518e, hsa-mir-518f, hsa-mir-519b, hsa-mir-519c, hsa-mir-519d, hsa-mir-519e, hsa-mir-520a, hsa-mir-520b, hsa-mir-520c, hsa-mir-520d, hsa-mir-520e, hsa-mir-520f, hsa-mir-520g, hsa-mir-520h, hsa-mir-522,
hsa-mir-523, hsa-mir-524, hsa-mir-525, hsa-mir-526b, hsa-mir-527, hsa-mir-532, hsa-mir-539, hsa-mir-542, hsa-mir-544a, hsa-mir-544b, hsa-mir-545, hsa-mir-548b, hsa-mir-548c, hsa-mir-551a, hsa-mir-552, hsa-mir-557, hsa-mir-561, hsa-mir-564, hsa-mir-567, hsa-mir-569, hsa-mir-570, hsa-mir-571, hsa-mir-572, hsa-mir-574, hsa-mir-575,
hsa-mir-577, hsa-mir-582, hsa-mir-583, hsa-mir-584, hsa-mir-589, hsa-mir-590, hsa-mir-591, hsa-mir-592, hsa-mir-593, hsa-mir-595, hsa-mir-596, hsa-mir-598, hsa-mir-599, hsa-mir-600, hsa-mir-601, hsa-mir-602, hsa-mir-603, hsa-mir-605, hsa-mir-608, hsa-mir-610, hsa-mir-611, hsa-mir-612, hsa-mir-614, hsa-mir-615, hsa-mir-616,
hsa-mir-617, hsa-mir-619, hsa-mir-621, hsa-mir-622, hsa-mir-624, hsa-mir-625, hsa-mir-627, hsa-mir-628, hsa-mir-629, hsa-mir-630, hsa-mir-632, hsa-mir-633, hsa-mir-635, hsa-mir-636, hsa-mir-637, hsa-mir-638, hsa-mir-640, hsa-mir-641, hsa-mir-642a, hsa-mir-642b, hsa-mir-646, hsa-mir-647, hsa-mir-648, hsa-mir-650, hsa-mir-652,
hsa-mir-654, hsa-mir-655, hsa-mir-657, hsa-mir-658, hsa-mir-659, hsa-mir-660, hsa-mir-661, hsa-mir-662, hsa-mir-663a, hsa-mir-663b, hsa-mir-668, hsa-mir-671, hsa-mir-675, hsa-mir-708, hsa-mir-711, hsa-mir-718, hsa-mir-744, hsa-mir-758, hsa-mir-760, hsa-mir-765, hsa-mir-766, hsa-mir-767, hsa-mir-769, hsa-mir-873, hsa-mir-874,
hsa-mir-885, hsa-mir-922, hsa-mir-92b, hsa-mir-93, hsa-mir-933, hsa-mir-935, hsa-mir-938, hsa-mir-942, hsa-mir-944, hsa-mir-95, hsa-mir-96, hsa-mir-98, hsa-mir-99a, hsa-mir-99b
